cerebellar Purkinje cell layer development
Homo sapiens, miEAA, miRPathDB GO Biological process mature

microRNAs (1):
hsa-miR-200a-3p
